bowel dysfunction
Caenorhabditis elegans, Alliance of Genome Resources disease annotations

Identifier: DOID:9779
Parent terms: is a intestinal disease
Child terms with annotated genes: Constipation (2)
Evidence codes: IEA electronic annotation

Associated genes (3):
- ver-1 (Protein ver-1): marker via orthology, IEA based on Kit (Rno)
- ver-3 (Tyrosine-protein kinase receptor ver-3): marker via orthology, IEA based on Kit (Rno)
- ver-4 (Tyrosine-protein kinase receptor ver-4): marker via orthology, IEA based on Kit (Rno)

Further genes annotated to more specific terms (2):
dpy-22, lin-2
